# SCX (scleraxis bHLH transcription factor)

Organism: Homo sapiens
Source: ChEA3 tissue library, lung
Content: genes co-expressed with the factor in samples of this tissue

Co-expressed genes (300):
UBE2CP2, PRKCSH, TSPY5P, ABHD16B, RP11-537H15.4, RP11-175E9.2, RP11-467L19.11, RBMX2P2, PPP1R12BP2, AC010492.2, RP5-1100H13.3, EIF4A1P9, VEGFB, AKR1B1P1, ACOT12, RP11-30P6.1, BCAP31P1, RP11-524L6.2, KRTAP4-12, RP11-296O14.1, RP11-763B22.11, RBM42, GET4, MGAT4B, PERM1,
C8orf82, TMEM54, CTD-2160D9.1, TMUB1, MLST8, SLC2A4RG, RPL9P2, RP11-815J4.5, TMEM184B, RNF223, CHPF, RPUSD1, MICALL1, DASS-23B5.1, RP11-420J11.1, GIPC1, GJD3, SCAF1, DECR2, ZNF865, TMEM238, MADCAM1, RP1-130G2.1, SEPHS2P1, SLC52A2,
AC018442.1, CTXN1, WI2-89927D4.1, INPP1, LSR, PCDHGC4, RP11-336N8.3, BOP1, TLE1, AC005795.1, SLC25A10, AP1S1, POLR2H, CDKN2A, AC007279.2, VGLL1, PPP1R14B, STUB1, ZNF787, RFNG, ARHGAP23, TOMM20P4, YKT6, RP11-297L17.6, CLDN9,
ALG1, MOSPD3, TSSK6, CPTP, CITED4, SOCS5P4, ZNF358, HSF1, THEM6, MROH6, RP1-102E24.1, TSPAN17, SF3A2, UBALD1, PLAAT3, RP11-23F23.3, RP11-165D20.1, ELOVL1, SMPD4P2, RPS2P2, B3GALT6, PGLS, PUSL1, RP11-529G21.3, YWHAZP4,
TNFRSF12A, GCAT, MAP2K2, SCYL1, HOMER3, UPK2, ZBTB45, RP11-333A23.1, RP11-424M22.1, TPRN, YBX3P1, NKAIN1P1, ELOB, RP11-274B18.3, TBC1D10B, EIF4BP4, FBXL19, AC009414.1, MZT2B, RPL32P34, ZFPM1, MORF4, HGH1, ZFPL1, SDF4,
PRSS22, HNRNPCP10, HNRNPDP1, TSR3, ZNF853, SCRIB, PPP4C, PSMD3, FASTK, FGD5P1, RNF224, SOX15, MEX3D, MEIS3P1, MVD, KLF16, CDC42P1, ADRM1, PPDPF, GPC1, TRAJ49, RPS3AP2, RP11-963H1.1, MAPK3, RPL7AP4,
HSP90AB6P, TCAP, DRD4, PCMTD1P7, BTBD2, PXMP2, DBNDD1, VASN, SLC6A9, CDC34, HACL2, MED25, SEC11B, REEP6, PKN1, KRT19, GNB2, KLK5, SLC25A22, NT5DC2, PALM3, OBSL1, CST6, TRAJ35, AKT1S1,
TAF6L, RP11-989E6.13, CTC-534B23.1, RP1-128O3.6, ZNF205, MPG, EVI5L, RP11-419M24.5, NHSL3, RP1-276J11.2, TP53I13, CHMP4B, FAM234A, RP11-220I1.4, RPL34P29, MTCO3P27, AC012671.2, CTB-70D19.1, LAPTM4BP2, AC083855.5, PEBP1P1, TBL3, RP11-113D6.3, SCAMP3, TBC1D3L,
SLX1A, ATP5MGP7, RHOD, TOMM22P1, ZFTRAF1, OR5M2P, TPRG1L, OR7E100P, KLC2, RP11-669B18.1, PTP4A2P1, CDC42EP1, SH3GLB2, CYP4F9P, SETP1, NR2F6, SLC35B2, RP11-927P21.7, GRB7, NPDC1, RP11-319C21.1, VTI1BP2, CCDC120, ATP1B3P1, MRPL49,
RPL5P26, RP11-181C21.4, CTB-60B18.6, STK25, NPRL3, DDX6P2, STARD3, GPAA1, SAMD1, RP11-1O7.1, C22orf23, RP11-366L18.1, KRTAP2-3, TRPT1, PANX2, AC007389.2, ZDHHC8, KRT7, WNT7B, UBTD1, EEF1A1P24, ZNF444, RPS20P1, NLGN2, ATAD3A,
AXIN1, HSPA8P5, FBRS, RANGAP1, RP11-40F6.1, RALY, KRT18P62, DAP, SHISA4, ASPHD1, FPGS, PGAP3, PRR22, OSR2, PPDPFL, RP5-1065J22.4, COX6CP10, MCAT, SPTLC1P4, RABL6, PPP1R13L, STX5, CERS1, RP3-399J4.2, COPS7A,
ZMYND19, JUP, FAAP100, FZD2, EIF4A1P3, ANTKMT, RPS2P4, REPIN1, LLGL1, GRAMD4P4, RP11-739N20.3, MTND2P18, MIEN1, EEF1A1P42, IGFBP3, TBC1D17, TPD52L2, KRT223P, ZNF768, MACROD1, RPL8, VDAC1P6, OR55B1P, TRAF7, RPL12P37
